Organism: Homo sapiens
Source: Harmonizome dataset ENCODE Transcription Factor Targets (part 1 of 4)
Set type: transcription factor
Association: target gene-transcription factor associations by binding of transcription factor near transcription start site of gene
Measurement: transcription factor DNA-binding by ChIP-seq

Genes (9317):
LUZP1, MRPL21, ACAD10, HAUS6, LOC643339, PANX2, NDFIP1, PIK3R3, ZNF592, SACK1E, LOC100289230, RNF44, OGG1, CLEC14A, MRPL13, DOK7, STYXL1, ADAMTS6, LOC100287036, HK3, CKAP2, LINC00583, RBPMS, BTG1, STYK1,
DCUN1D3, ERGIC1, SMC1A, RPL3, RASAL1, ENTPD1, WSB2, CA5A, BBS4, PLK3, TAF12, DBR1, LOC283693, PRKCSH, SURF6, TRIM47, PPFIA4, ZNF781, SUPT7L, TENT5C, DENND2C, GABRR2, TRAF3IP2-AS1, SNORD69, RNF181,
ZNF558, CSNK1A1P1, CRYBA4, LOC644656, GOLT1A, SNX10, ZNF638, KIFBP, PRTFDC1, PPP1R15A, HEXIM1, ZC3H10, DNAI3, CCT7, KPNA7, RNF138, LDB1, PAQR3, MIR3662, CCDC89, ABHD13, GPR35, EIF3J, TBC1D12, VPS50,
ADK, CLDN24, ANXA2P2, XRCC5, KAT7, RAB4A, DARS1, MIR934, FAM120AOS, PRELID1, STX10, MCPH1, TP53BP1, RESF1, AHI1-DT, RASAL3, ZNF695, CXCR2P1, PRRC2C, LGR5, IL4I1, SF3B6, FAM177A1, L3MBTL1, AFG2A,
LAMTOR4, TMEM208, REV1, LOC100630923, BABAM1, TBL1Y, NAPSB, ABCB10, SNHG7, THAP7, RNF167, RAE1, SKIC3, SH2B1, KCTD11, DDX6, GALNT11, ARMC10, NKAPD1, MINDY1, SNORD22, C19orf48P, FAM47E-STBD1, SNORA8, BET1,
SAFB, FLAD1, MIR3622A, FOXO3, RAD9B, SMC3, ANLN, ZNF184, TUBB4B, RPLP0, KRTAP4-12, SYNJ2, RPL35, MADD, SNORD35B, CEBPB, FDX1, SMAD3, NR4A3, ZNF391, ZSCAN2, SETD1B, TEX15, ST3GAL5, LOC286190,
YEATS2, STON2, MAN1B1, UBE2N, MRPS5, MIR4470, NFIL3, NOP16, APOL3, PREPL, IMP3, ZBTB2, MIR3651, SPATA24, H3C6, TRAIP, ARG1, OR4S1, MRPS18C, KIAA1191, KLF11, CCKAR, STXBP6, ACE2, VWA5A,
LRTOMT, CD46, CCNI, UMPS, NAPG, CENPA, TRIP4, ARHGEF10L, TFEB, LGI2, GRAMD2B, ADCK5, SLC26A4, IL3RA, DRC7, H4C2, PET117, NLRP4, NIPBL, ANXA2R, MROH7-TTC4, SNORA84, MRPL4, RBM39, PLCH1,
CIB4, FHIP1B, TMED4, VPS18, FAM89B, HACL2, DEF6, ZNF25, ATP5MK, SEC24B-AS1, MIR610, ZNF644, ASL, ZNF688, STX18, DCTN4, BUB3, ISY1, VAMP4, SNORA71E, RBKS, IFIT1B, PLOD2, SLC10A7, USP40,
MIR4478, LEO1, UQCR11, SPRTN, ITPA, TBC1D10C, TIMM10B, SEC13, SNX29, TPP1, YWHAB, C9orf72, VPS28, PCNP, RPL36, LOC284009, DUS1L, FGF1, GP5, CXXC1, RTRAF, SMAD6, TMEM160, KIFAP3, TXNDC12,
EPM2AIP1, OR51G1, LOC143666, FLJ31662, MIR3663, RPL22L1, YDJC, PLEKHA2, ATP5MF, PPEF2, WFDC1, VWA8, DDX19A, GOLGA1, CMKLR1, RNF149, DNAJC9-AS1, GALNT12, AP5S1, TLE3, HERPUD1, IQCF2, MIR4320, YES1, ERBIN,
TMEM106A, CDK9, FOXA3, MRTO4, NABP1, DNAJA2, METTL25, SNORD25, MIR19B2, PRSS56, PCGF2, GOLM2, FKBP14, VMAC, USF1, TMEM59, TAS2R19, WNK4, NUDT5, GPX3, APLP2, RNASE7, CTSK, PARL, CRY2,
SMYD1, ENTPD3, TMEM144, TXNL4B, ENTPD6, HARS2, H2BC8, DCPS, DNAJB13, UNC45B, HSPA13, ZNF691, PITRM1, HPS5, LOC652276, WDR45B, HEXIM2, TRIQK, EIF2S2, ATP6V0D1, PDRG1, FBXL20, NUP62CL, SNTN, LAS1L,
SNORD20, TALDO1, PLEKHH3, KLKP1, DPRXP4, RBM12B, SRSF1, LCP1, SNORD26, LOC646903, TASOR2, LSM3, AFM, SNRPD2, EIF4B, CYP4F8, IL13RA1, PUS10, PKD2L2, YIF1A, ZKSCAN2, TMED7, MRPL2, ERCC4, PHF13,
SELENBP1, PURG, IRAG2, ZNF660, SLC46A1, TMEM205, EDEM3, EIF5A2, RPL21P28, CLDN22, LGALS1, NADK, TTTY15, MMEL1, GJD4, AKR1E2, CCDC28B, STARD7, LRP1, PGS1, BCL2L12, TNFRSF19, GPX7, SAR1A, PLA2G4F,
ASPM, MIR106B, MAMSTR, TLE2, DHRS1, GPX1, RAB1A, ISG20, BCKDHB, SNED1, TSR1, FOXO1, B2M, C6orf89, CLU, CLCN6, MAB21L3, QPCTL, SLC30A1, CLIP1, RETSAT, MAOA, NARS2, MIR4756, MIR3912,
TCEAL8, PM20D2, LYRM7, MED13, MGAT4C, IQCB1, C1QL1, LARS1, KCNC3, MTMR12, SRD5A3, LHFPL5, PCDHA7, EPAS1, HSPA9, ESCO1, BTN2A3P, SNORD17, GAGE10, CTH, RSAD1, WDCP, C22orf39, ZNF585A, MARCO,
ORMDL2, USP8, EGLN3, RUSF1, DGLUCY, TRNT1, MAP2K2, CEP97, RNF5P1, PGBD4, SELENOH, IL12A, PLEKHB1, NDST2, CFAP68, STXBP5, STK40, MFAP3, DCTN2, ARHGAP33, STEEP1, NUFIP1, PTCD1, LOC100129917, DDX54,
PPIC, RABGAP1L, TTC27, ZFP91-CNTF, MIMT1, C21orf58, SPRING1, HERC1, MOGS, ELF5, SAP18, PLEKHJ1, C1orf226, MAIP1, LINC00200, KLHDC8B, HNRNPUL2, MIR586, CACYBP, SHB, RELL2, RBM48, ELP4, PSMD5, CCDC167,
HBQ1, LYRM2, TRAPPC4, MICU2, MIR3155B, GRN, ZFP2, NFE2L1, MAPK6, SLC12A2, NDUFB1, SMCHD1, RAB8A, SNHG15, GPC6, ZNF668, MAN1A1, LOC100287792, C11orf71, MIR142, TRIM67, MPND, VPS4A, NSFL1C, NR4A1,
ATF5, BCO1, CHIT1, DCTN5, GTF2H1, LOC100272217, LOC284865, DMAP1, TMBIM6, FAM24A, MAP2K7, GALNT5, FBXO40, MAD2L1BP, PTPN7, MIR583, CALB2, CDC7, AREL1, FOXRED1, TXN, G3BP2, MTMR8, TOMM40L, ACOX2,
GEMIN6, BTBD19, PITX2, CLDN1, SNRNP35, EZR, LGALS3BP, RBFA, CIDECP1, FBXO17, RBMS2, NDUFB4, STAM, IFIT3, PEX1, N4BP2L1, ZSCAN31, MIR3155A, CKB, LOC100240734, CLIC4, MRPL57, FAM161A, PSMD1, LINC00526,
CD163L1, TMEM79, PDE4A, CXCL14, IL18RAP, ABCF3, RTN4RL2, LAP3, YARS1, TRPM7, PEX26, ZNF714, SIK2, H2BC21, PHRF1, EIF3D, HMGA2, ARIH2, KIF16B, CSTL1, IL3, SMARCAD1, PGK1, MRGPRX4, ABO,
DHFR, MPC2, ZNRF2, PSMD14, MIR942, VNN3P, FOXO4, ERRFI1, SLC51A, MIR1208, SPAG16, RPL11, DIXDC1, ZNF362, RIC8A, TNFSF9, PPP4R3A, MIR3198-1, AKAP7, TTC19, ABCA4, ZP3, TMEM18, MAP3K1, PRNP,
LRRC25, IL20RB, TOMM5, PSIP1, MATCAP2, OSBPL2, TRIP13, LRR1, RBMXL1, UIMC1, PARP16, MRPL53, DNAJC16, PPWD1, GIT2, ANP32B, ST7L, ANKAR, NSMCE3, PRPF39, FIBIN, CORT, SOCS1, HIRA, MTARC2,
AKR7A2, LOC100294362, NOL3, TMX4, USP37, ACAT2, GBA1LP, C17orf100, GJB2, MIR19A, KIF2C, TMEM237, AGGF1, MLLT10, RRM2B, NSG2, MIR658, ZNF146, RNF128, FBXO34, TRMT112, SNORA68, TRMT10A, BATF2, ABCA7,
STAT5B, GAS2, JMJD1C, LTV1, TBC1D15, PSMB7, XRRA1, LOC644145, MIR549A, C11orf40, WDR12, H2AC11, SELENOI, ZWINT, NUBP1, NUFIP2, AKIRIN2, PPAN, LYSMD3, PIK3R4, ACTL10, OR9A2, TMEM17, MAML1, PSTK,
WSB1, PWP1, NDUFAF5, RAB35, MYH7B, AKAP19, MYO19, TTC36, DEFB132, RBMXL3, APTX, SOST, IPO13, GUCD1, SRSF7, JUP, MARK3, C10orf53, TESK1, NUDT4B, RASA1, NR1D2, SRFBP1, NT5DC1, ADAMTS14,
MIR4518, ZNF235, MRPL35, CNOT12, RO60, TBC1D8B, LRRC38, CMTM8, VTI1A, NLGN2, ZBTB49, EFTUD2, LTN1, KERA, HOMEZ, PAQR4, CPSF3, C2orf78, LRRC58, POLD3, LOC100505918, BORCS7-ASMT, SMCR8, PRRG2, IL6ST,
ACAD11, EIF2D, PDCD11, SNORA15, WDR13, ZNF473CR, SAMSN1, DEPTOR, AHSA1, NFE2L2, PSMA3-AS1, TM4SF1, CCR1, METTL16, PRMT9, LOC100130331, SPATC1L, INPP4A, NIBAN2, TPGS1, LOC286238, ZNHIT1, HSPB6, NPBWR2, DNAJC27-AS1,
DNAJA1, EXTL2, ZNF490, NDE1, IL17RB, MRPL32, ARID3A, FBXL4, RAPH1, EPGN, MSANTD4, SLC50A1, DPAGT1, C1QC, NEIL3, NDUFA12, PTRH2, SNORD124, MAP2K5, GPRIN1, KIF3B, CCDC116, SNORD42B, EHMT1, NUDT19,
SRRT, ESS2, CDK4, EPHX2, NHLRC3, CCL24, ALDH4A1, TMED9, TRPS1, TMEM116, TMEM127, HSPA1L, DSN1, RNF111, CREM, LOC728752, IL1RAP, PFAS, MIR4776-2, PCMT1, MIR3150B, CYP51A1, HBA1, TCN2, KLF7,
LIMS1, ZDHHC5, TMEM114, RAD52, CD55, SNX9, NPTN, PSMB4, RAB3GAP1, CSRNP2, RPL22, FAM168B, THAP5, FBXW4P1, METAP1, FADS1, POLR1A, HDIP1, MARCHF5, ING4, CHPF, LOC389247, SLC25A47, SRSF10, TMEM102,
FBXL17, ASPH, ZNF18, BIRC6, STRADA, SCPEP1, PKMYT1, POLRMT, ST20-MTHFS, SLC25A21, CIT, SACK1D, PLXNB1, GPRC5B, COL27A1, ARL16, WASHC5, NGB, ITGAV, NSUN2, LRCH4, CENPK, FCHO2, DNAJC15, MIR484,
PSMC4, ZMPSTE24, SCARNA9, NOL9, TEN1-CDK3, NME8, MICOS10, RPL13A, EIF3B, YWHAG, C14orf39, NAGA, COQ7, OLFM4, NDUFAF4, NSMCE1, GADD45G, FURIN, TSEN2, BAG1, BROX, SNORD12, LOC286059, CFAP43, NDRG2,
ARL8B, ZNF207, MED8, MGME1, TARS1, FRS3, ERCC6L2-AS1, MYO5A, SNORD4A, SNTB1, CCDC197, PEBP1, MYLK4, LIG3, GOLGB1, ZNF548, PLA2G6, ATG12, ZNF620, TNFAIP3, MARS1, SOS1, SFT2D1, LINC00320, RBM12,
HNRNPK, ZNF185, ZNF614, EIF3A, ANXA7, PLAGL2, TMEM259, KRABD5, TANGO6, ZGPAT, MIR3687-1, TRAF5, SBF1P1, RPIA, ATP2A1, TOP3A, MIR25, CTSC, GSTP1, FLJ42393, EXOSC10, ORC4, PHF10, RBM4, WDR77,
OR51T1, UBE2D4, FAM8A1, SERPINA1, DAP, ACTA2, TTC32, PJVK, AFMID, LOC401010, SLC13A1, CDKL5, CKS1B, SMARCD2, GUK1, LDAF1, MIR1245A, RPL31, FITM2, RNF8, UBXN4, TAOK3, SNORD75, ECM1, MIR4276,
MIR548AJ2, C8orf44-SGK3, PEX13, ANKHD1, ARPC5L, COX5B, MTMR4, PSMD6, MROH6, NEURL2, MYPOP, LINC00239, HOXB7, PPP6R3, SLC3A1, NAAA, PRPF19, SEPTIN6, LIME1, TBCK, UAP1, LINC00467, HECTD1, NDUFAF7, MXI1,
DNER, LPAL2, GMPR2, RRN3, MIR3917, SLC25A37, DIAPH1, BCL6, HSPB7, DNA2, TACC3, XTBD1, LOC100507557, SRSF3, FAM219A, UCP3, GPR183, SNORD80, RAB23, VAMP5, RPE, OSTC, PDCD10, ALOX12P2, LRP10,
KIN, RPL41, WIPI1, DERL1, LMO3, SFXN1, OSBPL9, MSGN1, LOC100507373, GNB1L, PGBD1, NABP2, PFKFB1, MIR548A3, RAD21, RNF187, BAG4, COMMD7, KANSL2, AAGAB, KTN1, SH2B3, PIGM, MRE11, NUDT15,
NAT9, ZNF304, KLHL9, MED24, DNAJC17, OR8D1, EGR1, DMBX1, ZNF12, PVT1, ZNF165, MUTYH, CCNK, ENAH, CENPU, CCDC174, LINC01549, MIR1245B, WBP11, LOC285847, PRXL2A, ST6GALNAC1, ST6GAL2, RSPRY1, PLEKHM3,
UBALD1, ZBTB5, TNPO1, CYP39A1, TEKT4P2, CD164, STBD1, SPRED1, UBQLN4, PPA1, COQ8B, SLC40A1, PALB2, DSCR8, BCL2L2-PABPN1, SDCBP2, TXLNB, RTCA, PPID, MIR655, ARL14EP, STRAP, NNT, GOLGA4, H2BC7,
SEMG1, ZGLP1, UROD, PPIL2, STX16-NPEPL1, PIH1D2, H2BC18, TGOLN2, C9orf43, ACTRT3, ANKMY2, ZHX1-C8orf76, STARD3NL, HNRNPA2B1, URGCP-MRPS24, SURF4, MIR4492, TCHH, SUPT16H, JAG1, SNORD83A, IRF3, SEC16B, PSMB5, VIPAS39,
SV2B, ACTR2, PES1, SLC16A1, VIT, SNX33, IGSF1, TRAFD1, ARPP19, SAFB2, STC2, RPS20, RYR1, MIR29A, YBX1, PPP2R3B, PIGL, LOC730668, SEC23IP, SPATS2, ASAP1, SH3BP5, CREB3L2, PAGR1, SWSAP1,
EIF4G2, TXNDC17, PALS1, CMBL, CFDP1, ARL5B, CANX, PLD3, EIPR1, DNAH11, NPHP4, PCNA-AS1, SLC17A3, STK17A, LOC100379224, FKBPL, GRHL3, LINC01465, GGCT, RNFT2, SLC10A5, TRIM69, PRDM13, RNASEL, EPS15,
SRRM2, SUMF2, ATP5MGL, CENPS, SLC4A2, PRDM9, PCBD2, PAK4, FTLP10, CNST, CDC40, TBP, CTNNA1, NDUFB5, CPAP, PPRC1, MYO1H, G6PC3, IGFLR1, COX16, RAB4B-EGLN2, TRIM24, ZNF354A, SLC10A3, SECISBP2L,
GDAP2, TFR2, IER3IP1, MAP2K6, TP53, KCTD20, WDR5B, KRTAP4-4, ASNSD1, ATP5PB, TBC1D10B, CBY1, KRT31, MED20, TTLL7, CUEDC2, SNRNP40, SLC25A46, ABLIM3, NDUFB9, SYNCRIP, TMEM245, MEF2D, RARS2, POP4,
SSX6P, CYB5A, MIR200C, GPBP1L1, IKBKE, PARD6B, SMPDL3A, TRAPPC8, GATAD1, ZNF300, PRR14, ELL2, MAU2, DDB1, TLR3, LENG9, ZNF394, DNAI1, NBR2, SNORA14B, RPS6, GSTO1, PLSCR1, ZNF670-ZNF695, AP2M1,
CYP27A1, TSSK4, TSHZ2, ALG2, UPF2, EEA1, TMEM242, DXO, SNRPB2, CHMP5, C15orf40, HMGB2, NCBP1, AUNIP, LOC100499194, C8B, IDH3B, OS9, GNS, KPNA1, ATP6V0E2, GUSB, BRIX1, NDUFA8, MIOX,
CWC27, STK3, SLC9C2, MLH1, DYM, RPL6, UPF3B, CCNT1, CBR4, ARG2, LOC257396, MSMO1, C15orf61, MIR4647, JARID2, SZT2, MIR148A, ZNF624, FABP4, TRUB1, MIR3190, PSMA2, NEBL, CIAO2A, LOC145837,
PC, SNORA25, DYNLL2, ERP29, DHX37, TMEM9, PPM1J, PEF1, TYMSOS, C2CD5, CNOT7, PLK2, MKKS, ATG13, UBE2I, FAM120B, ERC1, CCDC85B, TPI1P3, CREBL2, CISH, ADGRF3, EPRS1, YWHAZ, BLCAP,
MIR599, VWCE, SNRPC, GPR107, CBFB, DIPK2A, PIGU, PCGF1, MIR1229, SDR39U1, FOXD1, MIR3182, BSG, LRP5, ACVR1, MLST8, RAD51C, HMBOX1, NSA2, FAM81B, CNOT9, TSPAN31, RNF122, DNAAF9, CRYM,
MRPL41, OR8B8, TCF12, OR51B2, ZC3H6, TUSC2, LRRC8D, FLJ33534, DNAAF8, SRPK2, SPIN2A, NTNG1, SUZ12, PLA2G2E, MGC15885, ARHGAP19-SLIT1, SDC3, NIPSNAP1, PPIG, RPL14, ATP5PO, TOPBP1, MTAP, SNORD88C, TMEM217,
ZNF782, TFB2M, CORO1C, FOXQ1, PGLS, IBA57, SMPD4, HEATR5B, MYG1, PTS, MIR330, MIR548X, C12orf57, H1-1, MGST3, STUM, TMBIM4, TMEM250, YPEL1, CSTF2T, ZBED1, CSTPP1, DEPDC5, PARP4, PCNX4,
ATF7, PRPF31, GCK, BTN3A2, MIR141, FRMD5, PPP1R13L, SNORD139, DCAF5, RNF207, UBXN10, CD69, RPS11, ABT1, ERAP1, DBIL5P, MICU1, TMEM68, BRD7P3, MMP20, MIR4536-1, ZNF496, CEP85L, RALB, ACOT13,
CLSTN1, OR51A7, FAM220A, SYNJ1, NCOA7, CSRP2, COG8, POLR2K, SERPIND1, PEPD, ZNF350, FLJ42351, RTF2, ARHGDIB, KRTAP20-2, UBR1, RABL3, CEP152, CEACAM4, DYNLRB2, PCCB, BCL2L13, BTAF1, SRP72, BBS10,
SLFN14, MRPL30, UGT2A3, TVP23A, HNF1A-AS1, SH3BGRL2, SLC2A10, NLN, ITGB3BP, CPNE1, RBM24, LSM5, PNPLA4, AXIN1, NAT8, BUD31, RTN4IP1, SELENOP, CDC5L, PEX39, ATOH7, MPDZ, MIR17, PDP2, ATF1,
CTBS, VIRMA, BMP1, C1orf216, SCAF11, SNORD113-4, PRKN, MYO1F, MIR1250, PTDSS2, ARPC1B, YY1AP1, FBXO44, SNORD77, RNF20, SLC16A13, CAHM, MTHFS, R3HCC1, ID1, TSPO2, S100A1, LDAH, NHSL3, ANKRD33,
CPEB3, ZNF335, MTLN, MED13L, ABCD1, RECQL5, ARHGAP12, SAMM50, MRPL58, UBFD1, THAP4, NR3C2, ITFG1, LPL, IGSF9, RILP, SLC25A13, NRG1, STK11, FBXO46, STMN1, CEP78, OR8G5, UBL4A, GPATCH1,
SERF2-C15ORF63, MINDY4, GADD45A, ARHGAP10, HJV, TOB2, RIMS2, TSGA10, ANKZF1, SLC25A30, RAB33B, CCDC25, MFSD8, B3GNT2, TICAM1, SNORD78, ATAD2, AARS2, TDRD10, LSG1, CSTF2, ZC3H4, TMEM35A, C6orf132, DHRS4-AS1,
SNORD36A, SEM1, RPS24, HOXA11, RHOH, SH2D1A, FAM161B, DNAJC1, MAP1S, PLA2G12A, ZC2HC1A, SMIM7, LRRC28, TFRC, ZNF500, RHNO1, MSH2, KLHL2, SH2D3A, CD53, TAS2R7, NES, UVRAG, HIF1A, RRAGA,
BACC1, TYSND1, UBOX5, F5, CISD1, FLVCR1, KDM8, GGCX, MIR4655, KRR1, FLJ13224, LINS1, MOCOS, NRIP2, LRRC57, GLRX5, METTL14, LRTM1, KLHL27, TAF8, YME1L1, FAN1, RAC1, DNAJB5, H2AX,
COX7C, CCNG2, VPS33A, PEX10, DLEC1, ARMH3, LOC100507250, FNIP2, EPM2A, SAMD1, AP1M1, PTPN3, PPP2R5A, SEPTIN7P2, IFT140, TIGD7, ATP23, PNKD, SMIM24, GIPR, H2AC15, EFCAB5, CASS4, NUMBL, ACTR3,
REXO4, TOM1L1, LOC100507577, ANKRD45, UBALD2, PIGY, PPP1R8, EPDR1, NQO1, LOC285629, ZNF337, OR10A3, PSMC1, MCTS1, LRRC46, RANGAP1, TIPIN, GREB1L, UBE2B, TMEM86A, SPATA2L, CHERP, DNAJC28, PLIN1, BAX,
SNORA17A, USP11, NPAT, RPS5, UGCG, AOC4P, CDC27, MED11, TRAPPC6B, POR, RPN2, OR10J3, CPN1, IREB2, POLR3F, RPL39, TBC1D25, PLBD2, TMEM168, MSRA, SH2D6, FERRY3, ST3GAL3, CAMK2D, MIR4788,
GALNT4, FOXL2NB, SFMBT2, TUBE1, MIR4798, DPH3, NYX, RAPGEF5, SENP1, CYP4F11, NBAS, KIAA0586, LOC100507600, DCAF13, HAPSTR1, ID3, TAF5L, MARS2, NOS3, SEC63, CZIB, KCNH5, MIS18BP1, RALGAPA2, USP48,
ESCO2, IFTAP, STIL, KIAA0232, MOV10, PTCD3, MINPP1, NCOA2, SLC10A4, ID2, KLC2, CUL2, FCF1, LIN54, CDK12, FANCL, CMTM1, MYL12B, LINC00242, EFNA1, HOXC5, ATG4C, P3H3, SMG7, IPPK,
ZNF175, MRPL47, VPS29, POGLUT1, MIR4757, SCAND3, CIAPIN1, MSH4, WBP1L, CRPPA, RABAC1, WDFY3-AS2, RPS29, CCDC32, RAB5B, STAU2, TSLIG3A, RPL23, TPX2, PPP3CB, METTL1, SH3PXD2B, SLC25A25, FAM117A, NPFF,
MIR138-2, TMEM170B, EMC9, WDR19, OR10X1, LRPAP1, RHEB, TMEM101, KLLN, RAB11FIP3, HCST, MEIG1, HYKK, SNORD43, RCC1L, CIBAR1, SPP1, CLTC, C21orf91, EDRF1, NXN, NAA16, NHLRC2, TPT1, LOC100289561,
TAF3, FAM185A, MIR4435-2, TRIP10, MAPK1IP1L, ASB7, HIPK1, ANGPTL3, CLEC16A, NFIA, GABARAPL1, ZNF587, ZNG1C, LOC90834, MRPS30, TMEM140, TSNAX-DISC1, ST3GAL2, PCDHB16, E2F7, MIR3656, TUBGCP3, CCDC136, LRRC23, FBXO15,
CHAC2, DUS2, MIR18A, NME4, PIGT, RAB11FIP5, RAB33A, USP39, SAMD10, METTL21A, TBL2, C1S, PRKAG1, SNORD104, GTF3A, OR2T3, SLC39A3, TMEM107, CDCA2, DUT, XAB2, SEL1L3, S100A13, QSER1, SPX,
MED29, SPEN-AS1, NONO, MIR663B, CD2BP2, SPEF1, SNORD103A, OGFRL1, PPM1B, SLC7A6, TK1, TRIM62, NTRK1, NPDC1, ASB5, LNPEP, AVPI1, KDELR2, MIR3148, FSCB, TES, COMMD10, PHTF1, GLRA3, NKD2,
ATM, MIR3175, ZNF778, ECH1, CEMP1, STX11, ATP6V0E1, PIGB, MIR4784, RP9, ZNF783, PRKAR2B, MND1, RBM20, ZNF530, APOL6, IDNK, PLPBP, CLEC4C, IL10, RPTOR, SFR1, TTC31, ATP5ME, PDIA4,
BLOC1S5-TXNDC5, MIR1827, UBAP1, POMP, FTH1, MYL6, PRPF4, MIR4497, BCCIP, TRAF6, SLC2A1, MIR9-1HG, KATNAL1, TRIB3, HARBI1, MYD88, PLEKHG1, SUPT4H1, ZNF76, INTS14, SH3BGRL3, GLTPD2, DLST, COPE, OR52M1,
DDX24, TATDN1, CCPG1, TLNRD1, SLC39A13, FASTKD1, PRKAR1A, PHAF1, TRAPPC13, TP53INP1, GCNT2, SLC39A14, AKR1A1, MTERF2, LMOD3, RPP25L, PACRG, ARF1, AKAP10, TMEM231, SNORD61, PIGO, ESRP2, FBXO36, ARPIN,
RAB2B, ELAPOR2, DNAJB3P, PMPCB, CCDC8, RPL17-C18orf32, INTS13, KDM3A, CDKL3, SPRY4, UBA3, ARL6IP5, COQ8A, GPATCH4, SUPV3L1, PDLIM1, POLR1B, RAB4B, EPC2, SLC29A2, SPAG7, NEK3, PHAX, MIR2116, PGGT1B,
NOL10, MIR3199-1, RPP14, IGFN1, FBXO5, GH1, KMO, KRAS, MIR5047, HES6, RBFOX2, ISOC1, CHRNA6, C19orf47, MAPK14, C4orf46, MAPKAPK3, ZNF774, DYNLT1, PHPT1, SNORD55, LOC93622, CNOT6L, SNU13, NME7,
ZNF501, ZNF625-ZNF20, VPS33B, LSM6, TIGD5, SNORD56, PPIL1, FBXO33, DCP1A, DNAJB9, VPS36, RPL4, PSD, GANC, HSBP1, MIR1-1, MCAT, CEACAM6, INSIG2, ATG3, SNORD100, CARD8, ZBED2, WASL, PTPRH,
GSTK1, KIF18A, CLK2, SFXN5, RAF1, ARNT, GFM2, TAB3, HIKESHI, PPP2R3A, LRPPRC, CLEC7A, H2BC4, EIF5B, PUDP, SNORD76, OSR2, ACAP2, ACTG2, SNAP23, SLC25A32, PIRT, HES7, SNORD47, ZEB2,
MMP11, PLAAT4, CEP85, HSP90AB1, APOC1P1, HACL1, ARID1A, ZNF432, MIR4732, DTD2, THAP2, PLK1, RNF7, DORIP1, AARSD1, FKBP8, ATP5F1D, CAPN2, SLC39A11, MTFR1L, HNRNPAB, MIR3667HG, ERAP2, MIR4519, DDX41,
SH2D2A, PPAN-P2RY11, GCKR, LINC00520, RABEP2, RPS27L, MED28, PSMB10, LINC01555, ORC1, C1orf174, PDK1, TRMT2B, CHMP4A, CBLL1, SLC75A1, DCAF4, ZNF236, CCDC196, TUG1, TNFRSF10A-DT, ETFB, DDC, GORAB, TEX38,
GPHN, KCNAB2, OSGIN1, ATG14, ZNF689, LANCL2, COX11, FLI1, GIN1, OMA1, MRPS24, DDX5, MIR2276, RANBP2, PAF1, COA6, GPX2, OR10S1, TRMT1L, NEK8, ZNF446, SYNGAP1, MIR4764, CIB1, PSME3IP1,
HK2, PARPBP, PIAS4, LIPC, P2RY8, SNORD58B, DERA, SLX4IP, FKBP1B, SLC49A3, PRDM10-DT, RPL18, NLRP14, MEIOB, LAD1, KLF9, SF3B4, LCA5, RAB5IF, ADD3, SNHG32, RPL21, TIMM17B, RMND1, STAT3,
LINC00111, PRR23C, MFSD2B, TPST1, PTTG1, KHDRBS2, MRGPRX3, MIR4691, ELF3, SRD5A1, STK26, PHOSPHO1, SCAND1, SMG8, DLAT, SYNE1, MIR3153, IRF2BP1, CCNB1, HUS1, IDH2, CNOT1, PHKB, PER2, ORAI2,
CLP1, OR52A5, APLP1, HSPA8, DPP4, TRAPPC14, ACOT2, ZFP14, MIR3648-1, UBE2Q2P1, NDUFB6, COL4A2, SCAMP4, MBNL2, CYP3A5, FNBP4, ATPSCKMT, SNAI3, STX2, C11orf52, STS, SNORD32B, PFKM, VWA1, HAUS3,
PMM1, AEBP2, HAX1, LRRC49, PFKFB4, EVA1A, USP51, XIRP2, C10orf67, MIR1296, METTL3, BAZ2B, PPFIBP1, STIM1, MIR1293, KCNMB4, TMF1, SNORA70B, LIN37, HIRIP3, CHD9, CYREN, MTF2, SIRT1, SASH1,
SPINK13, SEC24C, CTDP1, PCDHB17P, SNORA50C, NECAP2, ALDH6A1, GABPA, SEPTIN9, SDCCAG8, F2RL1, BRAF, MCM3, ZNF480, UCP2, PTPN23, EPS8L3, P2RX6, LOC113230, OTUD1, LOC100288842, YTHDC1, RPS6KA1, AP1G2, TRPM1,
MIR130A, CSNK1G1, CAMSAP1, THAP8, IPO11, LTAP1, SUFU, RPL37, LDHA, PRKAG2, CD68, NR1H2, DHRS2, ZSWIM3, NOSIP, COG3, ANGPTL6, WASF2, ZNF491, NOS1AP, C1orf116, AIDA, AAR2, RIC8B, THPO,
SNORD72, HMGN4, SNAP25, N4BP2, MRPS10, HPN, SKA2, HEY1, POGLUT3, HPX, TTC23, CFAP57, TMEM225, ZNF589, MID1, KLHL41, CDC45, MORC3, GJA3, TFB1M, RCHY1, MIR331, GMEB2, MSANTD3, EIF1B,
LOC100506422, CRYGS, SNORD50A, TCN1, MIR548N, LINC00339, MIR20B, MRPS16, TRIM9, CHCHD6, PUM2, DNAJA1P5, MIR3911, PLEKHA8, NUBP2, PRDX3, PLA2G4A, ZNF839, OR2Z1, COX20, MOGAT1, TPTEP1, EIF4A3, MIR4529, ZSCAN26,
NUP88, AZGP1, TYMS, BAZ1B, TPGS2, MIR3191, SLC35E2B, INO80C, MIR889, ZFYVE19, TMEM129, FRRS1, IGF2R, ZMAT2, CEP70, SPOP, MYL4, RPH3AL, EEF1E1, MISP, CYBRD1, TGS1, OPN5, UNC50, SLC45A3,
RPL15, WBP2NL, MRPS27, PRR7, PCIF1, SLC25A36, B4GALT3, ARHGAP24, TBX18, HPF1, MYSM1, TBK1, BLTP2, LOC440600, SEPHS2, APOC1, MGST1, GDPGP1, TMEM42, DDX21, BACH1, CACTIN, ECI1, GATB, PPP2R2A

Gene list: MAFF
v-maf avian musculoaponeurotic fibrosarcoma oncogene homolog F. The protein encoded by this gene is a basic leucine zipper (bZIP) transcription factor that lacks a transactivation domain. It is known to bind the US-2 DNA element in the promoter of the oxytocin receptor (OTR) gene and most likely heterodimerizes with other leucine zipper-containing proteins to enhance expression of the OTR gene during term pregnancy. The encoded protein can also form homodimers, and since it lacks a transactivation domain, the homodimer may act as a repressor of transcription. This gene may also be involved in the cellular stress response. Multiple transcript variants encoding two different isoforms have been found for this gene. [provided by RefSeq, Jun 2009] (NCBI Entrez Gene Database, 23764)
Link: http://www.ncbi.nlm.nih.gov/gene/23764
